Organism: Xenopus laevis
Source: Gene Ontology annotations
Aspect: molecular function
Evidence codes: IEA electronic annotation

Genes annotated directly: enables, IEA (6):
p2rx5.S p2rx2.L p2rx1.L p2rx4.L p2rx7.L p2rx5.L

GO term: extracellularly ATP-gated monoatomic cation channel activity
Enables the transmembrane transfer of a monoatomic cation by a channel that opens when ATP is bound by the channel complex or one of its constituent parts on the extracellular side of the plasma membrane.
Identifier: GO:0004931
Parent terms: is a excitatory extracellular ligand-gated monoatomic ion channel activity; is a ATP-gated ion channel activity; is a ligand-gated monoatomic cation channel activity
